aspartoacylase activity
Mus musculus, Gene Ontology annotations

Catalysis of the reaction: N-acyl-L-aspartate + H2O = a fatty acid anion + L-aspartate.

Identifier: GO:0019807
Parent terms: is a hydrolase activity, acting on carbon-nitrogen (but not peptide) bonds, in linear amides
Aspect: molecular function
Evidence codes: IDA direct assay; IEA electronic annotation; ISO sequence orthology; ISS sequence or structural similarity

Genes annotated directly (1):
- Aspa (aspartoacylase): enables, IDA (part of L-aspartate biosynthetic process) PMID:10837925; IDA (occurs in cytosol) PMID:12706335; IEA; ISS; 1 more
